Organism: Bos taurus
Source: Gene Ontology annotations
Aspect: biological process
Evidence codes: IBA biological aspect of ancestor

Genes annotated directly (1):
- DSPP (dentin sialophosphoprotein): involved in, IBA

GO term: dentinogenesis
The process whose specific outcome is the formation of dentin, the mineralized tissue that constitutes the major bulk of teeth. Dentin may be one of three types: primary dentin, secondary dentin, and tertiary dentin.
Identifier: GO:0097187
Synonyms: dentin development; dentine development
Parent terms: is a odontogenesis of dentin-containing tooth; is a anatomical structure formation involved in morphogenesis
